# neurodegeneration

Organism: Mus musculus
Source: Mouse Genome Informatics, Mammalian Phenotype annotations of single-gene genotypes
Further genes annotated only to more specific terms: 419

a retrogressive impairment of function or destruction of neural tissue

Genes whose perturbation gives this phenotype (75):
- Zbtb20 (zinc finger and BTB domain containing 20): Zbtb20<Tg(PDGFB-APPSwInd)20Lms>/0 PMID:10818140
- Zfp106 (zinc finger protein 106): Zfp106<tm1a(KOMP)Wtsi>/Zfp106<tm1a(KOMP)Wtsi> PMID:26604141
- Cacna1g (calcium channel, voltage-dependent, T type, alpha 1G subunit): Cacna1g<em1Ftan>/Cacna1g<em1Ftan> PMID:31229688; Cacna1g<em1Ftan>/Cacna1g<+> PMID:31229688
- Hprt1 (hypoxanthine phosphoribosyltransferase 1): Hprt1<tm5(Camk2a-BACE1)Geno>/Y PMID:25100603; Hprt1<tm5(Camk2a-BACE1)Geno>/Hprt1<tm5(Camk2a-BACE1)Geno> PMID:25100603
- Vegfa (vascular endothelial growth factor A): Vegfa<tm2Pec>/Vegfa<tm2Pec> PMID:11381259
- Tecpr2 (tectonin beta-propeller repeat containing 2): Tecpr2<em1Wei>/Tecpr2<em1Wei> PMID:33218264
- Fig4 (FIG4 phosphoinositide 5-phosphatase): Fig4<plt1>/Fig4<plt1> PMID:21655088
- Cisd2 (CDGSH iron sulfur domain 2): Cisd2<tm1Tfts>/Cisd2<tm1Tfts> PMID:19451219
- Csf1r (colony stimulating factor 1 receptor): Csf1r<tm1Ers>/Csf1r<+> PMID:25497733
- Oxr1 (oxidation resistance 1): Oxr1<tm1a(EUCOMM)Wtsi>/Oxr1<tm1a(EUCOMM)Wtsi> PMID:26668325
- Slc33a1 (solute carrier family 33 (acetyl-CoA transporter), member 1): Slc33a1<tm1.1Lpu>/Slc33a1<+> PMID:24828632
- Pitpna (phosphatidylinositol transfer protein, alpha): Pitpna<tm1Vab>/Pitpna<tm1Vab> PMID:12788952; Pitpna<Gt(OST1152)Lex>/Pitpna<Gt(OST1152)Lex> PMID:12788952
- Htra2 (HtrA serine peptidase 2): Htra2<mnd2>/Htra2<mnd2> PMID:12009762
- Clcn7 (chloride channel, voltage-sensitive 7): Clcn7<tm4.1Tjj>/Clcn7<tm4.1Tjj> PMID:20430974; Clcn7<tm1.1Lex>/Clcn7<tm1.1Lex> PMID:20448277; Clcn7<tm1.1Teti>/Clcn7<tm1.1Teti> PMID:24185277; 1 more
- Wdr45 (WD repeat domain 45): Wdr45<em1Wrst>/Wdr45<em1Wrst> PMID:34043061; Wdr45<em1Wrst>/Y PMID:34043061
- Prnp (prion protein): Prnp<tm2Lnq>/Prnp<tm2Lnq> PMID:19709627
- Srr (serine racemase): Srr<tm1(cre/PGR)Himo>/Srr<tm1(cre/PGR)Himo> PMID:19118183
- Inpp4a (inositol polyphosphate-4-phosphatase, type I): Inpp4a<tm1Tsak>/Inpp4a<tm1Tsak> PMID:20463662; Inpp4a<tm1Tsak>/Inpp4a<wbl> PMID:20463662
- Dst (dystonin): Dst<dt>/Dst<dt> PMID:4655279; Dst<dt>/Dst<dt> PMID:133598; Dst<dt-30J>/Dst<dt-30J>; 2 more
- Cd40lg (CD40 ligand): Cd40lg<tm1Imx>/Cd40lg<tm1Imx> PMID:15071493
- Cdnf (cerebral dopamine neurotrophic factor): Cdnf<tm1.1Uhb>/Cdnf<tm1.1Uhb> PMID:31783118
- Marchf7 (membrane associated ring-CH-type finger 7): Marchf7<Gt(ROSABetageo)1Summ>/Marchf7<Gt(ROSABetageo)1Summ> PMID:15670816
- Sh3tc2 (SH3 domain and tetratricopeptide repeats 2): Sh3tc2<tm1.1Rchr>/Sh3tc2<tm1.1Rchr> PMID:19805030
- Ptbp2 (polypyrimidine tract binding protein 2): Ptbp2<tm1.2Dblk>/Ptbp2<tm1.2Dblk> PMID:24448406
- Jhy (junctional cadherin complex regulator): Jhy<Tg(Dlk1-lacZ)#aJvs>/Jhy<Tg(Dlk1-lacZ)#aJvs> PMID:23906841
- Gigyf2 (GRB10 interacting GYF protein 2): Gigyf2<Gt(XH076)Byg>/Gigyf2<+> PMID:19744960
- 2310039L15Rik (RIKEN cDNA 2310039L15 gene): 2310039L15Rik<Tg(Prnp-SNCA*A53T)23Mkle>/2310039L15Rik<+> PMID:12084935
- Clcn2 (chloride channel, voltage-sensitive 2): Clcn2<nmf240>/Clcn2<nmf240>
- Sod2 (superoxide dismutase 2, mitochondrial): Sod2<tm1Leb>/Sod2<tm1Leb> PMID:8790408
- Slc12a6 (solute carrier family 12, member 6): Slc12a6<tm1Tjj>/Slc12a6<tm1Tjj> PMID:14532115
- Slc19a3 (solute carrier family 19, member 3): Slc19a3<tm1Said>/Slc19a3<tm1Said> PMID:28665968
- Lgi1 (leucine-rich repeat LGI family, member 1): Lgi1<tm1.1Ics>/Lgi1<tm1.1Ics> PMID:20659958
- Als2 (alsin Rho guanine nucleotide exchange factor): Als2<tm1Deng>/Als2<tm1Deng> PMID:17855450
- Ndufs4 (NADH:ubiquinone oxidoreductase core subunit S4): Ndufs4<tm1.1Rpa>/Ndufs4<tm1.1Rpa> PMID:22653057
- Pla2g6 (phospholipase A2, group VI): Pla2g6<tm1Turk>/Pla2g6<tm1Turk> PMID:18202189; Pla2g6<tm1Tsu>/Pla2g6<tm1Tsu> PMID:18305254; Pla2g6<m1Sein>/Pla2g6<m1Sein> PMID:22442204; 1 more
- Scarb2 (scavenger receptor class B, member 2): Scarb2<tm1Psa>/Scarb2<tm1Psa> PMID:25316793
- Tmem184b (transmembrane protein 184b): Tmem184b<Gt(IST10294F4)Tigm>/Tmem184b<Gt(IST10294F4)Tigm> PMID:27122027
- Lancl1 (LanC (bacterial lantibiotic synthetase component C)-like 1): Lancl1<tm1.1Pfw>/Lancl1<tm1.1Pfw> PMID:25158856
- Hap1 (huntingtin-associated protein 1): Hap1<tm1Xjl>/Hap1<tm1Xjl> PMID:12890790
- Ogg1 (8-oxoguanine DNA-glycosylase 1): Ogg1<tm1Yun>/Ogg1<tm1Yun> PMID:23143307
- Mrpl3 (mitochondrial ribosomal protein L3): Mrpl3<dcr>/Mrpl3<dcr> PMID:21217823
- Clcc1 (chloride channel CLIC-like 1): Clcc1<m1J>/Clcc1<m1J> PMID:25698737
- Fshr (follicle stimulating hormone receptor): Fshr<tm1Saco>/Fshr<+> PMID:14502087
- Ppargc1a (peroxisome proliferative activated receptor, gamma, coactivator 1 alpha): Ppargc1a<tm1Dpk>/Ppargc1a<tm1Dpk> PMID:32439544
- Gcdh (glutaryl-Coenzyme A dehydrogenase): Gcdh<tm1Dmk>/Gcdh<tm1Dmk> PMID:11854167
- Stxbp1 (syntaxin binding protein 1): Stxbp1<tm1Sud>/Stxbp1<tm1Sud> PMID:10657302
- Psen1 (presenilin 1): Psen1<tm1Mpm>/Psen1<tm1Mpm> PMID:9883847
- Acbd5 (acyl-Coenzyme A binding domain containing 5): Acbd5<tm1a(EUCOMM)Wtsi>/Acbd5<tm1a(EUCOMM)Wtsi> PMID:33244184
- Grn (granulin): Grn<tm1.1Far>/Grn<tm1.1Far> PMID:25155018
- Hexb (hexosaminidase B): Hexb<lysd>/Hexb<lysd> PMID:31547903
- Hpdl (4-hydroxyphenylpyruvate dioxygenase-like): Hpdl<em1Jgg>/Hpdl<em1Jgg> PMID:33188300
- Eef1a2 (eukaryotic translation elongation factor 1 alpha 2): Eef1a2<em#Abb>/Eef1a2<em#Abb> PMID:32160274; Eef1a2<em1Abb>/Eef1a2<em1Abb> PMID:32160274
- Ttpa (tocopherol (alpha) transfer protein): Ttpa<tm1Hsz>/Ttpa<tm1Hsz> PMID:11752462
- Trp73 (transformation related protein 73): Trp73<tm2Mak>/Trp73<tm2Mak> PMID:20194434
- Tor1a (torsin family 1, member A (torsin A)): Tor1a<tm2Wtd>/Tor1a<tm4.2Wtd> PMID:26370418
- Parl (presenilin associated, rhomboid-like): Parl<tm1.1Bdes>/Parl<tm1.1Bdes> PMID:16839884
- Zfp597 (zinc finger protein 597): Zfp597<tm1Hnawa>/Zfp597<+> PMID:19968752
- Nemf (nuclear export mediator factor): Nemf<tvrm116>/Nemf<tvrm116> PMID:32934225; Nemf<pdft>/Nemf<pdft> PMID:32934225; Nemf<em8Cx>/Nemf<em8Cx> PMID:32934225
- Npc1 (NPC intracellular cholesterol transporter 1): Npc1<m1N>/Npc1<m1N> PMID:24391715; Npc1<m1N>/Npc1<m1N> PMID:22869680
- Rb1 (RB transcriptional corepressor 1): Rb1<tm1Mlh>/Rb1<tm1Mlh> PMID:1406937; Rb1<tm2Mlh>/Rb1<tm2Mlh> PMID:1406937
- Ntrk2 (neurotrophic tyrosine kinase, receptor, type 2): Ntrk2<tm1Bxu>/Ntrk2<tm1Bxu> PMID:21192928
- Stxbp5l (syntaxin binding protein 5-like): Stxbp5l<tm1.1Aljg>/Stxbp5l<tm1.1Aljg> PMID:24744148
- Trim2 (tripartite motif-containing 2): Trim2<Gt(IRESBetageo)11Pgr>/Trim2<Gt(IRESBetageo)11Pgr> PMID:18687884
- Aga (aspartylglucosaminidase): Aga<tm1Vk>/Aga<tm1Vk> PMID:9777961
- Vps35 (VPS35 retromer complex component): Vps35<tm1.1Mjff>/Vps35<tm1.1Mjff> PMID:33745227
- cod (cerebellar outflow degeneration): cod/cod
- Uchl1 (ubiquitin carboxy-terminal hydrolase L1): Uchl1<gad-2J>/Uchl1<gad-2J>
- Gjc2 (gap junction protein, gamma 2): Gjc2<tm1(EGFP)Kwi>/Gjc2<tm1(EGFP)Kwi> PMID:12805295
- Dclk1 (doublecortin-like kinase 1): dcl/dcl
- Plp1 (proteolipid protein (myelin) 1): Plp1<tm1Gow>/Y PMID:10818135; Plp1<tm1.1Gow>/Y PMID:10818135
- Il33 (interleukin 33): Il33<tm1(KOMP)Vlcg>/Il33<tm1(KOMP)Vlcg> PMID:28675392
- Ppt1 (palmitoyl-protein thioesterase 1): Ppt1<tm1Hof>/Ppt1<tm1Hof> PMID:11717424; Ppt1<tm1Aj>/Ppt1<tm1Aj> PMID:15649713; Ppt1<tm1Hof>/Ppt1<tm1Hof> PMID:22031903
- Tpp1 (tripeptidyl peptidase I): Tpp1<tm1Plob>/Tpp1<tm1Plob> PMID:15483130
- Slc8a3 (solute carrier family 8 (sodium/calcium exchanger), member 3): Slc8a3<tm1Sso>/Slc8a3<tm1Sso> PMID:18234895
- Atxn3 (ataxin 3): Atxn3<tm2.1(ATXN3*)Mfig>/Atxn3<+> PMID:25301414

Identifier: MP:0002229
Synonyms: neuronal degeneration
Parent terms: is a abnormal nervous system morphology
Child terms with annotated genes: peripheral nervous system degeneration (11); spongiform encephalopathy (18); neuron degeneration (408); axon degeneration (97)
